microRNA set: Severe Acute Respiratory Syndrome Virus Infection
Species: Homo sapiens
Database: miEAA, HMDD precursor

microRNAs (3):
hsa-mir-214, hsa-mir-17, hsa-mir-574
